Relations of Homo sapiens JCHAIN in MSigDB transcription factor motif sets, through Pathway Commons

JCHAIN has its expression controlled by MEF2A; POU2F1; VSX1.